Organism: Mus musculus
Source: MSigDB 2026.2.Mm, GO biological process

Members (6):
- Srpra (signal recognition particle receptor alpha)
- Srprb (signal recognition particle receptor, B subunit)
- Srp19 (signal recognition particle 19)
- Gm24105 (predicted gene, 24105)
- Rn7s6 (7S RNA 6)
- Gm24576 (predicted gene, 24576)

Gene list: GOBP_SRP_DEPENDENT_COTRANSLATIONAL_PROTEIN_TARGETING_TO_MEMBRANE_SIGNAL_SEQUENCE_RECOGNITION
SRP-dependent cotranslational protein targeting to membrane, signal sequence recognition
Exact source: GO:0006617
